# SNRNP27

Organism: Homo sapiens
Source: Enrichr library BioPlex 2017
Set type: proteins that physically interact with the named protein or belong to its complex
Resource: http://bioplex.hms.harvard.edu/

Genes (100):
ADSL AK4 ARF5 ARF6 BLVRB CARD19 CCDC51 CGGBP1 CHD4 CHORDC1 CKAP5 CLPP CTNNBL1 CYB5R3 DCPH1 DDX46 DENR DIS3 DUSP3 EEA1 EEF1A2 EIF2A ETF1 FEN1 GLS
GTF2F1 HDGFL2 HDLBP HINT1 HMGN5 HSPA14 ILKAP LASP1 LETM1 LSM5 LUC7L2 MAPK3 MAPRE2 MCTS1 MTX3 NAA15 NAA50 NARS1 NCAPD2 NHERF1 NUP35 OTUB1 OXSR1 PAK2 PAK3
PAPSS1 PARP1 PBK PDCD10 PICALM PIN1 PKM PLS1 PMVK PPIL4 PPP1R8 PPP4R3A PRPF3 PRRC1 PSMF1 PTPN11 QKI QRICH1 RAB2A RBM12 RBM42 RECQL RPRD1A RPRD1B S100A13
SAR1B SBDS SEC23IP SF3A1 SLK SNRNP40 SNRPE SNRPG SNRPN SNX3 SNX6 STK26 SYAP1 TKFC TLN1 TOMM34 TPP2 TXLNA TXLNG UBA6 UBE2T USO1 VAMP3 VRK1 WDR5B
